Organism: Mus musculus
Source: miEAA, GO Annotations indirect mature

microRNAs (5):
- mmu-miR-329-3p
- mmu-miR-362-3p
- mmu-miR-425-5p
- mmu-miR-466f-3p
- mmu-miR-466i-3p

microRNA set: RNA polymerase II C-terminal domain phosphoserine binding (GO:1990269)
